POLK (Homo sapiens): relations recorded in curated interaction databases

POLK interacts with APEX1 (BioGRID) [PMID 28986522]; APOL2 (IntAct/BioGRID) [PMID 26496610]; BHLHE41 (IntAct/BioGRID) [PMID 26496610]; CD2BP2 (IntAct/BioGRID) [PMID 26496610]; CD99L2 (IntAct/BioGRID) [PMID 26496610]; CUL3 (BioGRID) [PMID 35563538]; DTD1 (IntAct/BioGRID) [PMID 28514442]; FBXO38 (BioGRID) [PMID 30804394]; FIP1L1 (IntAct/BioGRID) [PMID 26496610]; H3-3A (IntAct/BioGRID) [PMID 26496610]; H3-3B (IntAct/BioGRID) [PMID 26496610]; H3-4 (IntAct/BioGRID) [PMID 30021884]; HNRNPL (BioGRID) [PMID 28611215]; HSP90B1 (IntAct/BioGRID) [PMID 30021884]; HSPA5 (IntAct/BioGRID) [PMID 30021884]; KCTD17 (IntAct/BioGRID) [PMID 26186194, 28514442, 33961781]; KCTD2 (BioGRID) [PMID 33961781]; KCTD5 (IntAct/BioGRID) [PMID 26496610]; KLF16 (IntAct/BioGRID) [PMID 26496610]; LMNA (IntAct/BioGRID) [PMID 30021884]; MAK16 (IntAct/BioGRID) [PMID 26496610]; MCM4 (BioGRID) [PMID 24038355]; MCM6 (BioGRID) [PMID 24038355]; MSH2 (BioGRID) [PMID 24038355]; MSH6 (BioGRID) [PMID 24038355].
POLK interacts with NOLC1 (IntAct/BioGRID) [PMID 26496610]; PARVG (IntAct/BioGRID) [PMID 26186194, 28514442, 33961781]; PCGF5 (IntAct/BioGRID) [PMID 26496610]; PCNA (BioGRID) [PMID 16611994, 20227374, 22157819, 26903512, 34667155]; PIAS1 (IntAct/BioGRID) [PMID 26496610]; PLXNA3 (IntAct/BioGRID) [PMID 26496610]; PML (BioGRID) [PMID 34795231]; POLD1 (BioGRID) [PMID 20227374]; RAD18 (BioGRID) [PMID 16611994, 21396873]; RAD51 (IntAct/BioGRID) [PMID 26496610]; RBBP5 (BioGRID) [PMID 37689310]; RBM39 (BioGRID) [PMID 35271311]; RBM4 (IntAct/BioGRID) [PMID 26496610]; REV1 (BIND/BioGRID/HPRD) [PMID 15189446, 15380106, 19170759, 22859295, 26903512, 26982350]; RPA1 (BioGRID) [PMID 20227374]; RPAP1 (IntAct/BioGRID) [PMID 26496610]; SBSN (IntAct/BioGRID) [PMID 26496610]; SLX4 (BioGRID) [PMID 37071664]; SPART (IntAct/BioGRID) [PMID 28514442, 33961781]; SRA1 (IntAct/BioGRID) [PMID 26496610]; STAT6 (IntAct/BioGRID) [PMID 26496610]; SYNPO2 (IntAct/BioGRID) [PMID 26496610]; TIA1 (IntAct/BioGRID) [PMID 26496610]; TP53 (BioGRID) [PMID 32807901]; TRAIP (BioGRID) [PMID 24553286].
POLK interacts with TUT7 (IntAct/BioGRID) [PMID 26496610]; UBE2V2 (IntAct/BioGRID) [PMID 26496610]; WRN (BioGRID) [PMID 25294835]; XPO7 (BioGRID) [PMID 24038355]; XRCC1 (BioGRID) [PMID 20227374].
POLK is in a complex with MAD2L2 (CORUM) [PMID 23143872]; REV1 (CORUM) [PMID 23143872]; REV3L (CORUM) [PMID 23143872].